Transcription factor: Brd9 (bromodomain containing 9)
Species: Mus musculus
Database: TransmiR v3, ChIP-seq

Level 1: binding at a predicted promoter (54):
mmu-mir-101c, mmu-mir-12191, mmu-mir-6928, mmu-mir-12180, mmu-mir-26b, mmu-mir-6376, mmu-mir-12196, mmu-mir-1893, mmu-mir-5119, mmu-mir-484, mmu-mir-7085, mmu-mir-12197, mmu-mir-292b, mmu-mir-1942, mmu-mir-146b, mmu-mir-695, mmu-mir-12186, mmu-mir-3473c, mmu-mir-223, mmu-mir-6769b, mmu-mir-6902, mmu-mir-1941, mmu-mir-6930, mmu-mir-451a, mmu-mir-688,
mmu-mir-3083b, mmu-mir-5627, mmu-mir-5104b, mmu-mir-7042, mmu-mir-7073, mmu-mir-6236, mmu-mir-5620, mmu-mir-8100, mmu-mir-6546, mmu-mir-8111, mmu-mir-144, mmu-mir-142b, mmu-mir-7671, mmu-mir-7047, mmu-mir-6977, mmu-mir-103-1, mmu-mir-290b, mmu-mir-326, mmu-mir-3473e, mmu-mir-1945, mmu-mir-6409, mmu-mir-12202, mmu-mir-709, mmu-mir-128-1, mmu-mir-6345,
mmu-mir-7227, mmu-mir-1983, mmu-mir-7074, mmu-mir-7001

Level 2: binding at a promoter supported by high-throughput data (98):
mmu-mir-744, mmu-mir-7669, mmu-mir-7054, mmu-mir-6968, mmu-mir-705, mmu-mir-6898, mmu-mir-877, mmu-mir-6900, mmu-mir-331, mmu-mir-1964, mmu-mir-6911, mmu-mir-7022, mmu-mir-6970, mmu-mir-7024, mmu-mir-7661, mmu-mir-6994, mmu-mir-7028, mmu-mir-7065, mmu-mir-7033, mmu-mir-3061, mmu-mir-7081, mmu-mir-7212, mmu-mir-5619, mmu-mir-8106, mmu-mir-6922,
mmu-mir-3091, mmu-mir-7650, mmu-mir-6958, mmu-mir-7038, mmu-mir-6984, mmu-mir-6907, mmu-mir-7061, mmu-mir-1938, mmu-mir-8101, mmu-mir-6967-1, mmu-mir-7665, mmu-mir-6905, mmu-mir-29b-1, mmu-mir-5125, mmu-mir-7068, mmu-mir-5121, mmu-mir-1929, mmu-mir-22, mmu-mir-6541, mmu-mir-6954, mmu-mir-7053, mmu-mir-6913, mmu-mir-8093, mmu-mir-5131, mmu-mir-6966,
mmu-mir-5123, mmu-mir-3569, mmu-mir-6921, mmu-mir-6952, mmu-mir-5122, mmu-mir-3094, mmu-mir-3084-1, mmu-mir-5618, mmu-mir-210, mmu-mir-8098, mmu-mir-6967-2, mmu-mir-29a, mmu-mir-719, mmu-mir-6951, mmu-mir-7116, mmu-mir-33, mmu-mir-30e, mmu-mir-7087, mmu-mir-343, mmu-mir-7090, mmu-mir-7082, mmu-mir-7682, mmu-mir-1958, mmu-mir-207, mmu-mir-7003,
mmu-mir-7021, mmu-mir-7036b, mmu-mir-7037, mmu-mir-7026, mmu-mir-6997, mmu-mir-8118, mmu-mir-30d, mmu-mir-6359, mmu-mir-1931, mmu-mir-7075, mmu-mir-7046, mmu-mir-1930, mmu-mir-706, mmu-mir-1843b, mmu-mir-7009, mmu-mir-7674, mmu-mir-5616, mmu-mir-30c-1, mmu-mir-1892, mmu-mir-7052, mmu-mir-8102, mmu-mir-6971, mmu-mir-7237
